Organism: Homo sapiens
Source: Harmonizome dataset GeneRIF Biological Term Annotations
Set type: biological term
Association: gene-biological term associations from literature-supported statements describing functions of genes
Measurement: association by literature curation

Genes (26):
ABL1 ADIPOQ BCL3 BCR CSF2 EGFR FOXP3 IL6 LEP MIR98 MIRLET7A1 ORAI1 PTPN6 SOCS1 SOCS3 SOCS4 SOCS5 SOCS7 STAT1 STAT2 STAT3 STAT5A STIM1 TNFAIP3 TNIP3
TRAF1

Gene set: socs
